Organism: Aspergillus nidulans FGSC A4
Source: Gene Ontology annotations
Aspect: molecular function
Evidence codes: IBA biological aspect of ancestor

Genes annotated directly (1):
- ANIA_10537 (putative YT521-B-like splicing factor): enables, IBA

GO term: N6-methyladenosine-containing RNA reader activity
A protein adaptor that recognizes and binds an RNA molecule modified by N6-methyladenosine (m6A), a modification present at internal sites of mRNAs and some non-coding RNAs.
Identifier: GO:1990247
Parent terms: is a protein-RNA adaptor activity
